regulation of heart rate by cardiac conduction
Danio rerio, Gene Ontology annotations

A cardiac conduction process that modulates the frequency or rate of heart contraction.

Identifier: GO:0086091
Parent terms: is a regulation of heart rate; is a cardiac conduction
Aspect: biological process
Evidence codes: IBA biological aspect of ancestor

Genes annotated directly (1):
- kcne4 (potassium voltage-gated channel subfamily E regulatory subunit 4): involved in, IBA
